Civatte bodies
Homo sapiens, Human Phenotype Ontology gene annotations

Eosinophilic hyaline ovoid bodies which are often found in the subepidermal papillary regions or sometimes in the epidermis. Civatte bodies (CBs) are seen as rounded, homogenous, eosinophilic masses on routine H and E staining lying in the deeper parts of epidermis/epithelium and more frequently in dermis/connective tissue. They are known as CBs (in epithelium/epidermis), colloid bodies, or hyaline bodies (in connective tissue). They are 10-25 micrometers in diameter and situated mostly within or above the inflammatory cell infiltrate. In lichen planus, the number of necrotic keratinocytes may be so large that they are seen lying in clusters in the uppermost dermis. These bodies show a positive periodic acid Schiff reaction and are diastase resistant

Identifier: HP:0025115
Synonyms: Colloid bodies; Colloid bodies of Civatte; Cytoid bodies; Hyaline bodies
Parent terms: is a Abnormal epidermal morphology

Genes with this phenotype in their diseases (3):
- ABCC6 (ATP binding cassette subfamily C member 6): autosomal recessive inherited pseudoxanthoma elasticum (OMIM:264800, very rare)
- XYLT1 (xylosyltransferase 1): autosomal recessive inherited pseudoxanthoma elasticum (OMIM:264800, very rare)
- XYLT2 (xylosyltransferase 2): autosomal recessive inherited pseudoxanthoma elasticum (OMIM:264800, very rare)
